# embryonic pattern specification

Organism: Bos taurus
Source: Gene Ontology annotations
Aspect: biological process
Evidence codes: IBA biological aspect of ancestor; IEA electronic annotation

The process that results in the patterns of cell differentiation that will arise in an embryo.

Genes annotated directly (3):
- SMAD2 (SMAD family member 2): involved in, IEA
- DOP1B (DOP1 leucine zipper like protein B): involved in, IEA
- NANOG (Nanog homeobox): involved in, IEA

Genes annotated directly: involved in, IBA (6):
CDX4, MEIS3, RIPPLY1, OOEP, CDX2, MEIS1

Further genes annotated to more specific terms (18):
- NRP2 (neuropilin 2)
- TIFAB (TIFA inhibitor)
- TDRD1 (tudor domain containing 1)
- TDRD7 (tudor domain containing 7)
- PLD6 (phospholipase D family member 6)
- NEUROG1 (neurogenin 1)
- TDRKH (tudor and KH domain containing)
- TDRD5 (tudor domain containing 5)
- FZD5 (frizzled class receptor 5)
- TASOR (transcription activation suppressor)
- TDRD6 (tudor domain containing 6)
- CHRD (chordin)
- PTCH1 (patched 1)
- MESP2 (mesoderm posterior bHLH transcription factor 2)
- WNT5A (Wnt family member 5A)
- COBL (cordon-bleu WH2 repeat protein)
- MESP1 (mesoderm posterior bHLH transcription factor 1)
- WNT1 (Wnt family member 1)

Identifier: GO:0009880
Parent terms: is a pattern specification process; part of embryo development
Child terms with annotated genes: embryonic axis specification (18); somite specification (1); blastoderm segmentation (12)
